# Brachydactyly type E

Organism: Homo sapiens
Source: Orphanet rare diseases and associated genes

Brachydactyly type E (BDE) is a congenital malformation of the digits characterized by variable shortening of the metacarpals with more or less normal length phalanges, although the terminal phalanges are often short.

Associated genes (2):
- PTHLH (parathyroid hormone like hormone): disease-causing germline mutation(s) (loss of function), PMID:20170896
- HOXD13 (homeobox D13): disease-causing germline mutation(s), PMID:12649808

Identifier: ORPHA:93387
Parent terms: is a Dysostosis with brachydactyly without extraskeletal manifestations
